Organism: Homo sapiens
Source: Enrichr library Rummagene transcription factors
Set type: gene sets mined from supplementary tables of open-access papers
Resource: https://rummagene.com/

Genes (50):
ABCC4, ADAM12, AKAP13, ANGPT2, ANKMY2, ARSB, BICD1, CIAO2A, CYP2C18, CYP2C19, CYP2C9, FAR2, FGFR2, FOXN3, GALNT14, GALNT15, GAS7, GLDC, GPR39, KAT6B, KCNQ3, LARP4B, LRMDA, MAP3K7, MECOM,
MMS22L, MRPS9, MTOR, NALF1, NRF1, NRG1, OSBPL10, P2RY1, PARD6B, PDZRN4, PRC1, PRKN, PROX1, PTPN14, REEP1, RGMB, RIPOR3, RPL10L, SLC35F5, ST6GALNAC3, SV2B, TBC1D8, TLK1, VSTM2A, VTI1A

Gene list: PMC2702100-pgen.1000564.s005.xls-DBP Controls 1E-04-Closest Gene DBP
Study: PMC2702100
